Compound: Kinome_3607
Species: Homo sapiens
Database: DSigDB
Evidence: kinase inhibitor profiling, Roche panel

Targets (1):
- CSNK2A1 (casein kinase 2 alpha 1): Ki 6.30957 nM
